Organism: Homo sapiens
Source: Enrichr library Rummagene signatures
Set type: gene sets mined from supplementary tables of open-access papers
Resource: https://rummagene.com/

Labelled up (10):
- TNFRSF12A (TNF receptor superfamily member 12A)
- GLA (galactosidase alpha)
- B3GNT3 (UDP-GlcNAc:betaGal beta-1,3-N-acetylglucosaminyltransferase 3)
- ITGA2 (integrin subunit alpha 2)
- ABCC1 (ATP binding cassette subfamily C member 1 (ABCC1 blood group))
- CCL20 (C-C motif chemokine ligand 20)
- BIRC3 (baculoviral IAP repeat containing 3)
- MAFF (MAF bZIP transcription factor F)
- NQO1 (NAD(P)H quinone dehydrogenase 1)
- SLC25A28 (solute carrier family 25 member 28)

Gene set: PMC4873527-204 2015 Article 1572.nxml--Up
Study: PMC4873527
